# neurodevelopmental disorder with behavioral, ear, and skeletal abnormalities

Organism: Xenopus tropicalis
Source: Alliance of Genome Resources disease annotations
Evidence codes: IEA electronic annotation

An autosomal dominant intellectual developmental disorder characterized by behavioral phenotypes and a variable set of malformations, including brain anomalies, clubfeet, skeletal abnormalities, and facial dysmorphism that has material basis in heterozygous mutation in the FEM1B gene on chromosome 15q23.

Associated genes (1):
- fem1b (fem-1 homolog B): implicated via orthology, IEA based on FEM1B (Hsa)

Identifier: DOID:0070809
Synonyms: NEDBES
Parent terms: is a autosomal dominant intellectual developmental disorder; is a Musculoskeletal Abnormalities
